RBBP7
Homo sapiens, miEAA, NPInter precursor

microRNAs (5):
- hsa-mir-6766
- hsa-mir-411
- hsa-mir-29c
- hsa-mir-320a
- hsa-mir-448
